GO term: external genitalia morphogenesis
Species: Homo sapiens
Database: Gene Ontology annotations
Description: The process in which the anatomical structures of the external genitalia are generated and organized. The external genitalia are the outer sex organs, such as the penis or vulva in mammals.
Identifier: GO:0035261
Parent terms: is a genitalia morphogenesis
Aspect: biological process
Evidence codes: IMP mutant phenotype

Genes annotated directly (1):
- NIPBL (NIPBL cohesin loading factor): involved in, IMP PMID:15146186; IMP PMID:19242925
